defense response to virus
Homo sapiens, Harmonizome dataset GO Biological Process Annotations 2015

Reactions triggered in response to the presence of a virus that act to protect the cell or organism. (Gene Ontology, GO_0051607)

Link: http://amigo.geneontology.org/amigo/term/GO:0051607
Set type: biological process

Genes (141):
CRCP, SLFN11, DICER1, POLR3K, IFNA10, NLRP3, GBP1, POLR3D, IRF9, BNIP3L, IFNA7, IFIT5, PYCARD, FCN3, IFNK, MAVS, IFNE, DDX60, TICAM1, CARD9, DDX41, ADAR, IL12B, TRIM5, TLR7,
LYST, ADARB1, POLR3H, ABCF3, CD40, TRIM22, ABCC9, OAS3, IFNA8, IFITM3, TRIM11, TLR3, PLSCR1, POLR3C, IFNL1, IFNLR1, PML, IFIT3, SAMHD1, ELMOD2, APOBEC3B, CD8A, F2RL1, APOBEC3H, TRIM56,
FAM111A, IFIT2, IFNA14, CGAS, LILRB1, KCNJ8, IFNB1, STING1, ZC3HAV1, IFIT1, BCL2, ATG7, IFNG, IFNL3, IFNA16, APOBEC3G, IFNA5, ZNF175, OAS1, IFNA17, GPAM, POLR3F, CD86, MICA, DEFA3,
POLR3G, SPON2, IFITM2, EXOSC5, CXCL9, PCBP2, IFNW1, BST2, RNASEL, MX2, IFI16, BNIP3, APOBEC3C, IFNAR1, BECN1, MX1, POLR3A, PMAIP1, POLR3B, IRF5, FADD, NLRC5, TBK1, OAS2, STAT2,
UNC93B1, DHX58, IRF1, IFNA21, OPRK1, STAT1, IL10RB, IFNL4, RELA, IL23A, IFITM1, CXCL10, DNAJC3, IFI44L, HERC5, TRIM25, OASL, ISG20, GBP3, RSAD2, APOBEC3F, IRF3, IFNA6, ILF3, ITCH,
APOBEC1, EIF2AK2, HYAL2, DMBT1, TLR8, PRF1, IFNA4, IFNA2, UNC13D, ISG15, DDIT4, EXOSC4, IFNL2, CD207, PTPRC, IL6
